Organism: Homo sapiens
Source: Enrichr library Rare Diseases AutoRIF ARCHS4 Predictions
Set type: genes associated with a disease
Resource: https://amp.pharm.mssm.edu/geneshot/

Genes (200):
ARHGEF1, FMNL1, ADAM8, GLT1D1, PRMT2IP, MYO1F, NLRC5, XPO6, FAM157A, PPP1R9B, SIPA1, HK3, FGD3, MAPK8IP3, SMAP2, JAML, SH3BP1, UNC13D, AOAH, APBB1IP, RAP1GAP2, NADK, RASGRP2, SECTM1, DNM2,
COTL1, CYTH4, STAT6, MMP25, CCDC88B, ELF4, TGFB1, CSK, DENND3, NCF2, ARHGAP30, LYN, PLCB2, FKBP8, ALOX5, CIC, SRRM2, RIN3, ARHGAP27, DOCK2, RASSF5, IQSEC1, CD300LB, RELT, OSCAR,
LENG8, REXO1, HCLS1, WAS, STK40, PLBD1, SIRPB1, FCN1, DOCK8, CSNK1G2, SYK, GNAI2, PPM1F, SF1, ARHGAP45, TNFRSF10C, APOBR, CTDSP1, AC018755.18, DPEP2, ATP2A3, PBX2, WIPF1, TRAPPC14, ARHGAP4,
FPR1, SIRPB2, PI4KA, NLRP1, DENND4B, LRCH4, DOK3, HLA-E, LILRA2, RPS6KA1, RASAL3, GMIP, ABCA7, AMPD2, DGKZ, ANAPC2, ARAP1, EFHD2, PPP6R1, NFAM1, HLA-B, IL17RA, EHBP1L1, ARHGEF2, ADGRG3,
SELPLG, LILRA1, MYO9B, LRRC25, ABTB1, FBRS, FRAT1, ANKRD13D, ZDHHC18, RNF44, GPSM3, ARRB2, CXCR1, STXBP2, MYO1G, MED25, RARA, ADCY7, CORO1A, THEMIS2, HRH2, ARHGAP9, P2RY13, CLASRP, FGR,
GNAT1, WDTC1, TYK2, YPEL3, SRCAP, PADI4, PSTPIP1, VASP, RNF166, RP11-206L10.2, ATXN7L3, NUP210, GAK, R3HDM4, LCP1, C19orf38, LILRB3, CCND3, KLF13, MAP3K3, AKNA, SIGLEC5, ZNF592, PREX1, PRKCD,
TNK2, SIGLEC14, PIK3CD, CD1D, PTK2B, TCIRG1, ATG16L2, NCF4, SPI1, MARK2, GRK6, HCK, TREML2, IKZF1, GRK2, CORO7, NBEAL2, SHKBP1, CSF2RB, VSIR, SUN2, MAN2A2, RASGRP4, ADGRE5, SLC12A9,
PRKCB, PTPN6, DCAF15, FAM53B, FLOT2, ITGAX, KCNAB2, PRAM1, EVI2B, PARVG, CEACAM3, NCF1B, RP4-669L17.8, CAMTA2, CYTH1, AP5B1, HLA-C, ICAM3, NCF1, ATXN2L, LSP1, RGS14, C11orf21, STAT5B, MPEG1

Set: Glaucoma sleep apnea
